Organism: Homo sapiens
Source: Enrichr library DisGeNET
Set type: genes associated with a disease
Resource: https://www.disgenet.org

Genes (13):
- EDN1 (endothelin 1)
- KIT (KIT proto-oncogene, receptor tyrosine kinase)
- CCR4 (C-C motif chemokine receptor 4)
- NFE2L2 (NFE2 like bZIP transcription factor 2)
- ITGB1 (integrin subunit beta 1)
- FGFR1 (fibroblast growth factor receptor 1)
- DHDDS (dehydrodolichyl diphosphate synthase subunit)
- RFPL4A (ret finger protein like 4A)
- ESR1 (estrogen receptor 1)
- GABPA (GA binding protein transcription factor subunit alpha)
- SOCS3 (suppressor of cytokine signaling 3)
- CHPT1 (choline phosphotransferase 1)
- KRAS (KRas proto-oncogene, GTPase)

Gene list: Refractory Neoplasm
